Organism: Homo sapiens
Source: DGIdb

Targets (4):
- EYA2 (EYA transcriptional coactivator and phosphatase 2): DTC
- PAX8 (paired box 8): DTC
- RAPGEF4 (Rap guanine nucleotide exchange factor 4): DTC
- HSP90AA1 (heat shock protein 90 alpha family class A member 1): DTC

Compound: SJ000018309
